synapse
Drosophila melanogaster, Gene Ontology annotations

The junction between an axon of one neuron and a dendrite of another neuron, a muscle fiber or a glial cell. As the axon approaches the synapse it enlarges into a specialized structure, the presynaptic terminal bouton, which contains mitochondria and synaptic vesicles. At the tip of the terminal bouton is the presynaptic membrane; facing it, and separated from it by a minute cleft (the synaptic cleft) is a specialized area of membrane on the receiving cell, known as the postsynaptic membrane. In response to the arrival of nerve impulses, the presynaptic terminal bouton secretes molecules of neurotransmitters into the synaptic cleft. These diffuse across the cleft and transmit the signal to the postsynaptic membrane.

Identifier: GO:0045202
Synonyms: synaptic junction
Parent terms: is a cell junction
Child terms with annotated genes: neuromuscular junction (106); excitatory synapse (1); synaptic membrane (109); dopaminergic synapse (1); presynapse (241); postsynapse (119); glutamatergic synapse (10); cholinergic synapse (1); GABA-ergic synapse (2); neuron to neuron synapse (33)
Aspect: cellular component
Evidence codes: EXP inferred from experiment; HDA high-throughput direct assay; IBA biological aspect of ancestor; IDA direct assay; IEA electronic annotation; IMP mutant phenotype; ISS sequence or structural similarity

Genes annotated directly (64):
- Liprin-alpha (Liprin-alpha): located in, IDA PMID:11931739
- Rab26 (Rab26): located in, HDA PMID:22000105
- Rab11 (Rab11): located in, HDA PMID:22000105; IDA PMID:25800055
- Amph (Amphiphysin): located in, IDA PMID:11733051; IDA PMID:11748137
- stj (straightjacket): located in, IDA PMID:18391075
- Rab6 (Rab6): located in, EXP PMID:17827179; EXP PMID:21835342; HDA PMID:22000105; IEA
- dlg1 (discs large 1): located in, IDA PMID:17224403
- Nrx-IV (Neurexin IV): is active in, IBA | located in, IDA PMID:19896112
- RabX1 (RabX1): located in, HDA PMID:22000105
- Cyfip (Cytoplasmic FMR1 interacting protein): is active in, IBA | located in, ISS PMID:11438699
- Cadps (Calcium-dependent secretion activator): located in, IDA PMID:11516399; IEA
- Hip14 (Huntingtin-interacting protein 14): located in, IDA PMID:18158335
- Rab27 (Rab27): located in, HDA PMID:22000105
- Rab21 (Rab21): located in, HDA PMID:22000105
- Vha100-1 (Vacuolar H[+] ATPase 100kD subunit 1): located in, IDA PMID:17933871
- wg (wingless): located in, EXP PMID:19837038; IEA
- Rab5 (Rab5): located in, HDA PMID:22000105
- stmA (stambha A): located in, IDA PMID:19066280
- drk (downstream of receptor kinase): located in, EXP PMID:30610177; IEA
- Rab9 (Rab9): located in, HDA PMID:22000105
- Fmr1 (Fragile X messenger ribonucleoprotein 1): located in, EXP PMID:11733059; IEA
- hook (hook): located in, IMP PMID:11018772; IEA
- orb2 (orb2): is active in, IBA | located in, IDA PMID:22284910; EXP PMID:23083740; EXP PMID:24523662; EXP PMID:26095367; 1 more
- stnB (stoned B): located in, EXP PMID:10407025; EXP PMID:11160392; IEA
- RabX5 (RabX5): located in, IDA PMID:22844416
- shi (shibire): is active in, IBA | located in, IMP PMID:11018772
- GluRIIC (Glutamate receptor IIC): located in, IDA PMID:14960613
- Rab8 (Rab8): located in, HDA PMID:22000105; IDA PMID:22844416; IDA PMID:25800055
- CG8907 (uncharacterized protein): located in, ISS
- dor (deep orange): located in, IMP PMID:11018772
- Catsup (Catecholamines up): located in, IDA PMID:21985068
- Rab23 (Rab23): located in, HDA PMID:22000105; IDA PMID:22844416
- Arl8 (ADP ribosylation factor-like 8): located in, EXP PMID:30115618; IDA PMID:30174114; IEA
- Rab4 (Rab4): located in, HDA PMID:22000105; IDA PMID:22844416; IDA PMID:25800055
- Sap47 (Synapse-associated protein 47kD): is active in, IBA | located in, IDA PMID:7494462
- nwk (nervous wreck): located in, EXP PMID:29568072; IEA
- Rab39 (Rab39): located in, IDA PMID:22844416
- dlp (dally-like): is active in, IBA | located in, IDA PMID:16476662
- Elp3 (Elongator complex protein 3): located in, IDA PMID:22153374
- Rab7 (Rab7): located in, HDA PMID:22000105
- Fsn (F-box synaptic protein): is active in, IBA | located in, EXP PMID:17697379; IEA
- Pldn (Pallidin): located in, EXP PMID:28317021; IEA
- Rab14 (Rab14): located in, IDA PMID:22844416
- CycA (Cyclin A): located in, IDA PMID:26096977
- Rab19 (Rab19): located in, HDA PMID:22000105; IDA PMID:22844416
- sif (still life): is active in, IBA | located in, IDA PMID:8999801; IEA
- Rab10 (Rab10): located in, HDA PMID:22000105
- dysc (dyschronic): located in, IDA PMID:25359729
- Sdc (Syndecan): located in, IDA PMID:16476662
- hiw (highwire): located in, EXP PMID:10839352; IEA
- aru (arouser): located in, IDA PMID:21658589
- Rab3-GAP (Rab3 GTPase activating protein): located in, IMP PMID:21338884
- Rab3 (Rab3): located in, IMP PMID:21338884; HDA PMID:22000105
- Dys (Dystrophin): located in, IDA PMID:16399704
- RabX4 (RabX4): located in, HDA PMID:22000105; IDA PMID:22844416
- Git (G protein-coupled receptor kinase interacting ArfGAP): is active in, IBA | located in, ISS; IEA
- wit (wishful thinking): located in, IDA PMID:25800055
- sky (skywalker): is active in, IDA (part of neuromuscular junction) PMID:21458671; IMP (part of neuromuscular junction) PMID:21458671 | located in, IEA
- Rab35 (Rab35): located in, HDA PMID:22000105
- Rab30 (Rab30): located in, IDA PMID:22844416
- Arc1 (Activity-regulated cytoskeleton associated protein 1): located in, IDA PMID:16415344; EXP PMID:29328915; IEA
- Rab32 (Rab32): located in, HDA PMID:22000105
- brp (bruchpilot): located in, EXP PMID:16543132; EXP PMID:36095217; IEA
- nSyb (neuronal Synaptobrevin): is active in, IDA PMID:20688915

Genes annotated directly: located in, IEA (84):
5-HT1A 5-HT1B 5-HT2A 5-HT2B 5-HT7 Abl Ace Acsl AdoR alka apt Atpalpha be beag CDase Cdc42 Cdep cdm Cep89 CG1909 CG5541 Chc cpo cpx Csas
cv-c dnc Dop1R1 Dop2R DopEcR dtr Ekar Ent2 Fife Frq1 gbb gsb Ipp Ir25a LanA lbm mAChR-C Manf myd nonC Nsf2 NtR Oamb ort Pgk
PICK1 Pink1 Pka-R1 ple Pten RIC-3 Rim rut SecCl SERCA sesB sgg Shab Shal Slob Smg6 Smu1 Snap25 Spn stnA svp Syn Synj Syt1 Tbce
Ten-a Ten-m tkv trio Tusp twf unc-13 Upf2 wrd

Genes annotated directly: is active in, IBA (17):
Syt4, orb, Dyb, Nlg1, Sec8, Syt7, SP2353, axo, futsch, Nlg2, Nlg3, veli, mAChR-A, Nmdar1, SerT, Arms, CG13531

Genes annotated directly: is active in, IBA | located in, IEA (4):
- Nlg4 (Neuroligin 4)
- mAChR-B (muscarinic Acetylcholine Receptor, B-type)
- Rph (Rabphilin)
- IA-2 (IA-2 protein tyrosine phosphatase)

Further genes annotated to more specific terms (276):
Abp1, Alk, alpha-Spec, alphaSnap, Ank2, AP-2alpha, AP-2mu, Arf1, Arf4, Arf6, Arl1, Arl2, Atg8a, b6, bchs, beat-IIa, beat-IIb, beat-IV, beta-Spec, BicD, Blos1, BORCS5, Bsg, Burs, bw,
cac, cact, Cals, CaMKII, CanA1, CanB, CanB2, CarT, CASK, Cbp20, Cbp53E, Cbp80, CCKLR-17D1, CG11155, CG1418, CG2611, CG31211, CG42673, CG42795, CG43795, CG5087, CG6927, CG8176, CG8916, ChAT,
cin, cindr, Cip4, CkIIbeta, Clc, Cln7, clumsy, comt, Con, Cortactin, Csp, Cul3, cup, DAAM, Dab, Dap160, DAT, DCAF12, DCTN1-p150, Dg, dl, Dop1R2, Drep2, drpr, Dysb,
Eaat1, Efhc1.1, eIF4E1, ena, EndoA, Eps-15, Esyt2, Exn, Exo70, Exo84, Fak, Fas2, Fas3, Frq2, fusl, fwe, g, GABA-B-R2, GABA-B-R3, Galphas, gammaSnap1, gammaSnap2, gb, Gdi, GluClalpha,
GluRIA, GluRIB, GluRIIA, GluRIIB, GluRIID, GluRIIE, Grd, Grik, Grip, gukh, HDAC6, Hdc, Hem, HisCl1, homer, Hsc70-4, htl, hts, ICA69, inaE, inc, Ir21a, Ir64a, Ir75d, Ir76b,
Ir8a, Ir93a, jeb, KaiR1D, kek6, kirre, Ktl, l(2)gl, Lamp1, lap, Lapsyn, Lcch3, Letm1, Liprin-beta, lovit, lqf, Lrp4, Lrrk, Magi, Mctp, me31B, metro, mfr, MFS9, Mical,
MICAL-like, mir-274, mnb, Mob4, mop, mtg, mth, mys, na, nAChRalpha1, nAChRalpha2, nAChRalpha3, nAChRalpha4, nAChRalpha5, nAChRalpha6, nAChRalpha7, nAChRbeta1, nAChRbeta2, nAChRbeta3, nanos, nej, Neto, Nmdar2, Nmnat, Nrx-1,
Pak, par-1, par-6, Past1, Pdk1, Pef, PGRP-LC, pHCl-1, pHCl-2, pod1, Prosap, prt, pum, Rab2, Rab3-GEF, Rab3GAP1, Rbp, Rdl, ReepA, Rep, Rgk1, RhoGAP100F, RhoGAP1A, RhoGAP92B, ric8a,
ringer, rl, rogdi, rols, Rop, RtGEF, S6k, S6kII, Scamp, scrib, Sec10, Sec15, Sec5, Sec6, Septin4, SH3PX1, Shaw, Shawl, shv, side-IV, side-VII, siz, slo, Smn, Snap24,
Snap29, Snapin, Snx16, Sol1, spartin, spas, spin, Srpk79D, st, stac, stai, stau, Strip, Syb, syd, Synd, Syngr, Syp, Sytalpha, Sytbeta, Syx16, Syx18, Syx1A, Syx4, Syx6,
Syx7, Thor, Tob, Tomosyn, Traf6, tweek, twit, unc-104, unc-13-4A, VAChT, Vap33, VGAT, VGlut, Vha13, VhaAC45RP, vlc, Vmat, Vps29, Vps35, Vps45, w, WASp, wls, wnd, X11L,
X11Lbeta
